microRNA set: synaptic vesicle membrane (GO:0030672)
Species: Homo sapiens
Database: miEAA, GO Annotations indirect mature

microRNAs (619):
hsa-miR-665, hsa-miR-1470, hsa-miR-5090, hsa-miR-6848-3p, hsa-miR-30b-5p, hsa-miR-548aq-3p, hsa-miR-4691-3p, hsa-miR-130b-5p, hsa-miR-7159-5p, hsa-miR-939-5p, hsa-miR-6873-3p, hsa-miR-3187-5p, hsa-miR-379-3p, hsa-miR-4481, hsa-miR-222-3p, hsa-miR-4438, hsa-miR-221-3p, hsa-miR-136-5p, hsa-miR-4496, hsa-miR-504-3p, hsa-miR-548aw, hsa-miR-548h-3p, hsa-miR-4279, hsa-miR-5683, hsa-miR-629-5p,
hsa-miR-4478, hsa-miR-182-5p, hsa-miR-5582-5p, hsa-miR-362-5p, hsa-miR-4760-3p, hsa-miR-3943, hsa-miR-6787-5p, hsa-miR-653-3p, hsa-miR-15b-5p, hsa-miR-4469, hsa-miR-6133, hsa-miR-4728-5p, hsa-miR-6875-3p, hsa-miR-5193, hsa-miR-1260a, hsa-miR-124-5p, hsa-miR-6837-3p, hsa-miR-130a-3p, hsa-miR-4255, hsa-miR-6792-3p, hsa-miR-369-3p, hsa-miR-519b-5p, hsa-miR-1257, hsa-miR-192-5p, hsa-miR-520g-5p,
hsa-miR-609, hsa-miR-505-3p, hsa-miR-125a-3p, hsa-miR-4663, hsa-miR-676-5p, hsa-miR-190a-3p, hsa-miR-6793-5p, hsa-miR-6856-3p, hsa-miR-6869-5p, hsa-miR-6818-5p, hsa-miR-6856-5p, hsa-miR-181a-5p, hsa-miR-431-5p, hsa-miR-367-3p, hsa-miR-3613-3p, hsa-miR-1207-5p, hsa-miR-940, hsa-miR-3117-3p, hsa-miR-8485, hsa-miR-195-5p, hsa-miR-4716-5p, hsa-miR-3196, hsa-miR-345-3p, hsa-miR-3124-3p, hsa-miR-5699-3p,
hsa-miR-6876-5p, hsa-miR-203a-3p, hsa-miR-6083, hsa-let-7a-5p, hsa-miR-7847-3p, hsa-miR-6071, hsa-miR-339-5p, hsa-miR-3141, hsa-miR-548z, hsa-miR-432-5p, hsa-miR-936, hsa-miR-1225-3p, hsa-miR-3652, hsa-miR-96-5p, hsa-miR-4717-3p, hsa-miR-148b-3p, hsa-miR-548aj-5p, hsa-miR-4769-3p, hsa-miR-4685-3p, hsa-miR-6511b-5p, hsa-miR-153-5p, hsa-miR-33a-3p, hsa-miR-6878-3p, hsa-miR-6834-3p, hsa-miR-6819-3p,
hsa-miR-4789-3p, hsa-miR-4639-5p, hsa-miR-4700-5p, hsa-miR-6790-3p, hsa-miR-3129-3p, hsa-miR-320a-3p, hsa-miR-7108-5p, hsa-miR-139-5p, hsa-miR-205-5p, hsa-miR-3183, hsa-miR-6507-5p, hsa-miR-3919, hsa-miR-6838-5p, hsa-miR-26a-5p, hsa-miR-378a-5p, hsa-miR-6772-5p, hsa-miR-7110-3p, hsa-miR-9-5p, hsa-miR-4474-3p, hsa-miR-603, hsa-miR-3159, hsa-miR-1299, hsa-miR-6733-5p, hsa-miR-548ae-3p, hsa-miR-6821-3p,
hsa-miR-6883-5p, hsa-miR-548e-5p, hsa-miR-6795-3p, hsa-miR-548ah-3p, hsa-miR-3177-5p, hsa-miR-4287, hsa-miR-548bb-3p, hsa-miR-548n, hsa-miR-6852-5p, hsa-miR-548j-3p, hsa-miR-4430, hsa-miR-6791-5p, hsa-miR-513c-3p, hsa-miR-4319, hsa-miR-585-5p, hsa-miR-10a-5p, hsa-miR-4423-5p, hsa-miR-4510, hsa-miR-510-3p, hsa-miR-4667-5p, hsa-miR-6130, hsa-let-7b-3p, hsa-miR-6842-5p, hsa-miR-6515-3p, hsa-miR-484,
hsa-miR-548b-3p, hsa-miR-7160-3p, hsa-miR-8077, hsa-miR-4662a-3p, hsa-miR-127-5p, hsa-miR-4421, hsa-miR-616-5p, hsa-miR-6073, hsa-let-7d-5p, hsa-miR-6840-3p, hsa-miR-181b-2-3p, hsa-miR-493-5p, hsa-miR-1277-5p, hsa-miR-6808-5p, hsa-miR-6800-3p, hsa-miR-6832-5p, hsa-miR-154-3p, hsa-miR-6514-3p, hsa-miR-6867-5p, hsa-miR-205-3p, hsa-miR-181b-3p, hsa-miR-4699-3p, hsa-miR-7852-3p, hsa-miR-1260b, hsa-miR-500b-5p,
hsa-miR-6749-3p, hsa-miR-6736-3p, hsa-miR-647, hsa-miR-5589-3p, hsa-miR-4277, hsa-miR-4518, hsa-miR-5006-3p, hsa-miR-4666a-5p, hsa-miR-3153, hsa-miR-3130-3p, hsa-miR-4514, hsa-miR-7162-3p, hsa-miR-1271-3p, hsa-miR-4667-3p, hsa-miR-548p, hsa-miR-4455, hsa-miR-1468-3p, hsa-miR-1914-5p, hsa-miR-31-5p, hsa-miR-214-5p, hsa-miR-32-5p, hsa-miR-4498, hsa-miR-4756-5p, hsa-miR-1273h-3p, hsa-miR-301b-3p,
hsa-miR-6781-3p, hsa-miR-125a-5p, hsa-miR-6750-3p, hsa-miR-4671-5p, hsa-miR-513b-3p, hsa-miR-5011-5p, hsa-miR-411-5p, hsa-miR-183-5p, hsa-miR-6085, hsa-miR-6729-3p, hsa-miR-6762-3p, hsa-miR-875-3p, hsa-miR-6728-3p, hsa-miR-6816-5p, hsa-miR-497-5p, hsa-miR-1827, hsa-miR-6807-5p, hsa-miR-324-5p, hsa-miR-330-3p, hsa-miR-192-3p, hsa-miR-548ac, hsa-miR-4495, hsa-miR-6501-5p, hsa-miR-6817-5p, hsa-miR-518f-5p,
hsa-miR-4755-5p, hsa-miR-4644, hsa-miR-3149, hsa-miR-1236-3p, hsa-miR-5197-3p, hsa-miR-92a-3p, hsa-miR-6715b-3p, hsa-miR-200b-3p, hsa-miR-744-3p, hsa-miR-4796-3p, hsa-miR-711, hsa-miR-27b-5p, hsa-miR-6803-5p, hsa-miR-223-3p, hsa-miR-147a, hsa-miR-125b-5p, hsa-miR-4271, hsa-miR-449b-5p, hsa-miR-449a, hsa-miR-513a-3p, hsa-miR-1279, hsa-miR-3929, hsa-miR-3187-3p, hsa-miR-3129-5p, hsa-miR-7110-5p,
hsa-miR-526b-3p, hsa-miR-552-3p, hsa-miR-6843-3p, hsa-miR-4314, hsa-miR-3666, hsa-miR-548am-3p, hsa-miR-6739-5p, hsa-miR-222-5p, hsa-miR-744-5p, hsa-miR-150-5p, hsa-miR-539-3p, hsa-miR-409-3p, hsa-miR-452-5p, hsa-miR-4759, hsa-miR-211-5p, hsa-miR-6500-5p, hsa-miR-128-3p, hsa-miR-4500, hsa-miR-4742-3p, hsa-miR-34a-5p, hsa-miR-483-3p, hsa-miR-6870-3p, hsa-miR-6825-5p, hsa-miR-519d-3p, hsa-miR-20b-5p,
hsa-miR-1266-3p, hsa-miR-329-3p, hsa-miR-3145-3p, hsa-miR-1343-5p, hsa-miR-6744-3p, hsa-miR-6860, hsa-miR-877-3p, hsa-miR-548c-3p, hsa-miR-206, hsa-miR-4784, hsa-miR-7152-5p, hsa-miR-6748-5p, hsa-miR-4713-5p, hsa-miR-6809-3p, hsa-miR-4714-3p, hsa-miR-6845-3p, hsa-miR-548ah-5p, hsa-miR-524-3p, hsa-miR-6752-5p, hsa-miR-410-3p, hsa-miR-4736, hsa-miR-1250-3p, hsa-miR-181c-5p, hsa-miR-3692-5p, hsa-miR-4292,
hsa-miR-6893-5p, hsa-miR-6128, hsa-miR-25-3p, hsa-miR-548d-3p, hsa-miR-93-3p, hsa-miR-6727-5p, hsa-miR-877-5p, hsa-miR-561-3p, hsa-miR-5680, hsa-miR-4441, hsa-miR-524-5p, hsa-miR-660-3p, hsa-miR-362-3p, hsa-miR-3180, hsa-miR-4433a-5p, hsa-miR-486-3p, hsa-miR-3681-5p, hsa-miR-2682-3p, hsa-miR-3679-3p, hsa-miR-4719, hsa-miR-8089, hsa-miR-6841-3p, hsa-miR-3911, hsa-miR-5189-5p, hsa-miR-23b-3p,
hsa-miR-6811-3p, hsa-miR-4435, hsa-miR-525-3p, hsa-miR-1255b-2-3p, hsa-miR-371a-5p, hsa-miR-143-5p, hsa-miR-4487, hsa-miR-765, hsa-miR-548s, hsa-miR-4476, hsa-miR-4739, hsa-miR-2276-5p, hsa-miR-4726-5p, hsa-miR-532-3p, hsa-miR-17-5p, hsa-miR-708-5p, hsa-miR-3184-5p, hsa-miR-4698, hsa-miR-498-5p, hsa-let-7i-5p, hsa-miR-4643, hsa-miR-125b-2-3p, hsa-miR-548aj-3p, hsa-miR-6842-3p, hsa-miR-4757-5p,
hsa-miR-297, hsa-miR-340-5p, hsa-miR-4789-5p, hsa-miR-6758-5p, hsa-miR-1321, hsa-miR-6881-3p, hsa-miR-6793-3p, hsa-miR-6127, hsa-miR-6502-5p, hsa-miR-193b-5p, hsa-miR-4803, hsa-miR-20a-5p, hsa-miR-4793-5p, hsa-let-7c-5p, hsa-miR-4725-5p, hsa-miR-505-5p, hsa-miR-513b-5p, hsa-miR-4306, hsa-miR-4539, hsa-miR-212-5p, hsa-miR-6129, hsa-miR-30a-3p, hsa-miR-3175, hsa-miR-4764-5p, hsa-miR-421,
hsa-miR-3135b, hsa-miR-612, hsa-miR-4652-3p, hsa-miR-6775-5p, hsa-miR-487a-3p, hsa-miR-411-3p, hsa-miR-1285-3p, hsa-miR-197-3p, hsa-miR-517-5p, hsa-miR-449b-3p, hsa-miR-574-5p, hsa-miR-1-3p, hsa-miR-34c-5p, hsa-miR-138-5p, hsa-miR-4267, hsa-miR-670-5p, hsa-miR-520c-5p, hsa-miR-130b-3p, hsa-miR-1234-3p, hsa-miR-155-5p, hsa-miR-92b-3p, hsa-miR-548q, hsa-miR-122-3p, hsa-miR-342-3p, hsa-miR-3677-3p,
hsa-miR-185-3p, hsa-miR-204-5p, hsa-miR-301a-3p, hsa-miR-3678-3p, hsa-miR-5697, hsa-miR-3650, hsa-miR-604, hsa-miR-185-5p, hsa-miR-202-3p, hsa-miR-4458, hsa-miR-2116-3p, hsa-miR-539-5p, hsa-miR-5192, hsa-miR-548x-5p, hsa-let-7b-5p, hsa-miR-6759-5p, hsa-miR-361-3p, hsa-miR-452-3p, hsa-miR-520d-5p, hsa-miR-6839-3p, hsa-miR-4465, hsa-miR-149-3p, hsa-miR-6777-3p, hsa-miR-3139, hsa-let-7f-5p,
hsa-miR-4295, hsa-miR-6731-3p, hsa-miR-30a-5p, hsa-miR-6877-3p, hsa-miR-100-3p, hsa-miR-4740-3p, hsa-miR-223-5p, hsa-miR-541-5p, hsa-miR-615-3p, hsa-miR-6826-3p, hsa-miR-4732-3p, hsa-miR-4735-5p, hsa-miR-4311, hsa-miR-7106-5p, hsa-miR-640, hsa-miR-6832-3p, hsa-miR-4753-3p, hsa-miR-4725-3p, hsa-miR-374a-5p, hsa-miR-106b-5p, hsa-miR-6780b-5p, hsa-miR-4745-5p, hsa-miR-93-5p, hsa-miR-5001-3p, hsa-miR-181b-5p,
hsa-miR-7107-5p, hsa-miR-335-3p, hsa-miR-590-3p, hsa-miR-4692, hsa-miR-1228-3p, hsa-miR-6738-3p, hsa-miR-617, hsa-miR-4678, hsa-miR-4272, hsa-miR-6879-3p, hsa-miR-27b-3p, hsa-miR-423-5p, hsa-miR-6865-3p, hsa-miR-7150, hsa-miR-762, hsa-miR-30e-3p, hsa-miR-98-5p, hsa-miR-3606-3p, hsa-miR-124-3p, hsa-miR-874-5p, hsa-miR-6833-3p, hsa-miR-550a-5p, hsa-miR-3941, hsa-miR-28-5p, hsa-miR-6505-5p,
hsa-miR-4723-3p, hsa-miR-545-3p, hsa-miR-6872-3p, hsa-miR-3974, hsa-miR-3065-5p, hsa-miR-4492, hsa-miR-519c-5p, hsa-miR-6785-5p, hsa-miR-30c-5p, hsa-miR-3691-5p, hsa-miR-548au-3p, hsa-miR-523-5p, hsa-miR-4671-3p, hsa-miR-373-5p, hsa-miR-122-5p, hsa-miR-518d-5p, hsa-miR-5692c, hsa-miR-371b-5p, hsa-miR-363-3p, hsa-miR-6892-3p, hsa-miR-5196-3p, hsa-miR-372-5p, hsa-miR-4742-5p, hsa-miR-454-3p, hsa-miR-4633-3p,
hsa-miR-3934-5p, hsa-miR-3529-3p, hsa-miR-5692b, hsa-miR-296-5p, hsa-miR-6813-5p, hsa-miR-663a, hsa-miR-3150a-3p, hsa-miR-4727-5p, hsa-miR-19a-3p, hsa-miR-6817-3p, hsa-miR-1297, hsa-miR-3169, hsa-miR-6769b-3p, hsa-miR-3180-3p, hsa-miR-4420, hsa-miR-518e-5p, hsa-miR-106a-5p, hsa-miR-19b-3p, hsa-miR-548g-5p, hsa-miR-1266-5p, hsa-miR-331-3p, hsa-miR-4503, hsa-miR-1184, hsa-miR-4446-5p, hsa-miR-3924,
hsa-miR-455-3p, hsa-miR-550a-3-5p, hsa-miR-142-3p, hsa-miR-544a, hsa-miR-1908-5p, hsa-miR-584-3p, hsa-miR-100-5p, hsa-miR-6887-3p, hsa-miR-3925-5p, hsa-miR-3664-3p, hsa-let-7e-5p, hsa-miR-6849-5p, hsa-miR-6754-5p, hsa-miR-4701-5p, hsa-miR-30d-3p, hsa-miR-381-3p, hsa-miR-6811-5p, hsa-miR-6500-3p, hsa-miR-4640-5p, hsa-miR-7977, hsa-miR-5583-5p, hsa-miR-588, hsa-miR-186-3p, hsa-miR-1307-3p, hsa-miR-545-5p,
hsa-miR-4691-5p, hsa-miR-378g, hsa-miR-134-3p, hsa-miR-8064, hsa-miR-6763-5p, hsa-miR-26b-5p, hsa-miR-548an, hsa-miR-8066, hsa-miR-4693-3p, hsa-miR-4282, hsa-miR-3150b-3p, hsa-miR-1224-3p, hsa-miR-548f-5p, hsa-miR-16-5p, hsa-miR-193b-3p, hsa-miR-1247-3p, hsa-miR-181d-5p, hsa-miR-211-3p, hsa-miR-4638-5p, hsa-miR-6771-3p, hsa-miR-10b-5p, hsa-miR-375-3p, hsa-miR-5001-5p, hsa-miR-6751-5p, hsa-miR-374b-5p,
hsa-miR-4697-3p, hsa-miR-1228-5p, hsa-miR-6716-5p, hsa-miR-4768-5p, hsa-miR-1267, hsa-miR-335-5p, hsa-miR-3609, hsa-miR-6868-5p, hsa-miR-4486, hsa-miR-764, hsa-miR-4790-3p, hsa-miR-4763-3p, hsa-miR-215-5p, hsa-miR-519a-5p, hsa-miR-544b, hsa-miR-4775, hsa-miR-18a-5p, hsa-miR-3120-3p, hsa-miR-380-3p, hsa-miR-548m, hsa-miR-567, hsa-miR-1271-5p, hsa-miR-15a-5p, hsa-miR-4649-3p, hsa-miR-642a-5p,
hsa-miR-6799-5p, hsa-miR-526a-5p, hsa-miR-8083, hsa-miR-424-5p, hsa-miR-548x-3p, hsa-miR-3163, hsa-miR-6873-5p, hsa-miR-1301-3p, hsa-miR-367-5p, hsa-miR-377-3p, hsa-miR-1301-5p, hsa-miR-199a-3p, hsa-miR-6835-5p, hsa-miR-199b-3p, hsa-miR-7160-5p, hsa-let-7g-5p, hsa-miR-6828-5p, hsa-miR-522-5p, hsa-miR-4270
